Organism: Homo sapiens
Source: miEAA, miRTarBase mature

microRNAs (2):
- hsa-miR-484
- hsa-miR-335-5p

microRNA set: APLP1
